GO term: folic acid binding
Species: Homo sapiens
Database: Gene Ontology annotations
Description: Binding to folic acid, pteroylglutamic acid. Folic acid is widely distributed as a member of the vitamin B complex and is essential for the synthesis of purine and pyrimidines.
Identifier: GO:0005542
Synonyms: folate binding; vitamin B9 binding; vitamin M binding
Parent terms: is a vitamin binding; is a carboxylic acid binding; is a modified amino acid binding; is a heterocyclic compound binding
Aspect: molecular function
Evidence codes: IBA biological aspect of ancestor; IC inferred by curator; IDA direct assay; IEA electronic annotation; ISS sequence or structural similarity; NAS non-traceable author statement; TAS traceable author statement

Genes annotated directly (10):
- DHFR (dihydrofolate reductase): enables, IDA PMID:2303423
- FOLR1 (folate receptor alpha): enables, IDA (occurs in trophoblast cell; occurs in placenta; occurs in apical plasma membrane) PMID:10787414; IDA PMID:14722620; NAS PMID:1840502; IDA PMID:19116913; 3 more
- FOLR2 (folate receptor beta): enables, IDA PMID:19116913; IDA (occurs in monocyte) PMID:25015955; TAS PMID:2605182; IDA PMID:4066659
- FOLR3 (folate receptor gamma): enables, TAS PMID:8110752
- FTCD (formimidoyltransferase cyclodeaminase): enables, IEA
- FTCDNL1 (formiminotransferase cyclodeaminase N-terminal like): enables, IEA
- MTHFS (methenyltetrahydrofolate synthetase): enables, IDA PMID:19738041; IDA (occurs in mitochondrion) PMID:7766710
- SLC19A1 (solute carrier family 19 member 1): enables, IBA; IEA
- TYMS (thymidylate synthetase): enables, IC PMID:15093541
- UROS (uroporphyrinogen III synthase): enables, IEA

Shown not to apply (1):
- IZUMO1R (IZUMO1 receptor, JUNO): enables, ISS
